Organism: Homo sapiens
Source: miEAA, miRPathDB GO Biological process mature

microRNAs (3):
- hsa-miR-9-5p
- hsa-miR-34c-5p
- hsa-miR-182-5p

microRNA set: chondrocyte development involved in endochondral bone morphogenesis
